Organism: Mus musculus (genes given as human orthologs)
Source: Harmonizome dataset Allen Brain Atlas Adult Mouse Brain Tissue Gene Expression Profiles
Set type: tissue
Association: gene-tissue associations by differential expression of gene across tissues
Measurement: gene expression by in situ hybridization

High expression (1127):
ACOT4, TMEM52, S100G, ZNF407, ZBTB39, LRRC66, SHC4, OR13J1, FGF4, PBK, ETFBKMT, NECTIN1, MEI4, IL1RN, TRIM40, MAB21L3, RAB3D, OR10S1, INTS2, CNGA1, TRIM60, IL1A, LRR1, OR1L6, KRT6B,
SLC6A19, LIPT1, HTR7, RAB44, OR4D6, OR10A2, RNF133, MGME1, OR52B2, GRK4, OR1Q1, RAPSN, FPR2, LIN54, SLITRK4, TMEM181, HNF1A, C1orf52, STEAP3, SULT2B1, CHMP6, LRRC30, C1orf162, OR10C1, TRIM6,
TNNT2, ABCA12, GATA1, FAM91A1, TMPRSS15, IL20RB, GABRR1, DPP4, FAM229B, TCF15, CIMIP4, CIDEA, CYTIP, MS4A2, CHST9, RAB11A, GATC, SLC22A14, SIRPB1, ZNF286A, KIF20A, RHOF, TRAPPC3L, ATM, ALAS2,
PRIM1, OR1B1, ADAM33, MAP2K2, C4orf36, SPIC, GADD45G, ACOT1, FIGLA, OR2V2, VPS50, OR6B1, CLEC10A, CDH16, GNGT1, OSR2, ADAMTS7, CACNA1S, PROM1, LIPH, BRPF3, MTR, SERPINA5, ACVR2B, UQCRQ,
CNGB3, MMP21, ERICH6, LYZL1, TAF12, NEU4, HSPBAP1, SPATA22, NDST4, FABP4, PI4K2B, TAS2R31, DEPDC1B, LYPD5, CD70, PUS3, PCSK5, ACTL7A, FBXO4, HAS2, NPHP1, TSHB, REC114, ZNF558, LCN6,
NR2E1, RORC, CES5A, GOLGA4, OR8D4, KRTAP15-1, FIRRM, PLIN1, CHST6, NXPE4, TRIM45, CCDC122, SNAPC2, LYG2, MED22, SASH3, TGM6, CCDC57, DLX4, ACTL6A, FAM47A, LAS1L, GPR141, OXTR, YDJC,
DPEP2, OTX1, ACOT9, DOK7, METTL24, PLEK, ANGPTL4, OR7A17, UBN1, CYP4F2, PKP4, CABP2, A3GALT2, DOCK8, HOXA6, GP6, TMC2, LCN10, NEK8, SLC11A1, NHLRC2, MKRN2OS, EXOC3L4, IGFBP1, METTL5,
CNTLN, EHF, KCNK4, SLC22A16, DNAJB9, TEX35, SNX18, GORAB, MEIOC, CXorf65, NOTO, DCLRE1A, HNF4G, KIRREL2, SLC67A2, SSUH2, CPA5, TADA2A, PGLYRP3, SRD5A2, CSF2RA, CASP16P, NINJ2, ZNF595, UXT,
GPRC5A, COX15, COL4A4, H3C15, SLFN12L, NCAPG2, PIERCE1, NPC1L1, FLVCR1, NUP133, GRIA3, PTN, ZSCAN21, HK3, SLC16A8, ABT1, RASSF10, C1QTNF4, CHAC2, VCL, SLMAP, PTPRH, BLOC1S3, TAS2R10, RASL12,
VSTM2B, PNLIPRP1, ZFP62, GLTPD2, FGF16, FCN1, SNAPC5, ZNF469, ADCK1, OR52L1, ADAM20, SLC7A7, C11orf91, RALGPS1, ZP3, XKR4, LMLN, NASP, BPI, AP1M2, ROBO2, ABCC8, MYOT, DNAJC5G, AKAP14,
CDKN2A, SPMIP9, SLC16A5, AMBP, UBQLN3, HPSE, CACNA2D1, IFITM5, LBR, OR7C1, DDR2, PRP4K, ERI1, RAB23, PRDM1, IL36B, SRD5A1, WNT7B, RHAG, TECRL, CLEC12B, ATXN3, CYP27B1, HSF5, SAPCD2,
ZNF800, SIRT1, LLPH, CYCS, BPIFA2, LPAR6, PRMT6, WDR25, RPL7L1, SEC14L3, FZD10, KISS1, PRCP, EEF1AKMT2, INAVA, C5orf46, OPCML, MED9, H1-3, ARL13A, ZBED5, CCDC157, SIX5, C9orf43, SELENOV,
B3GNT3, GZMA, NBEAL2, RBM22, GPR156, OR56A4, ARSI, GTPBP2, NDC80, SCGB1A1, OSMR, EFNA4, ZFYVE21, SLC17A5, CDC42SE1, NLRP9, CCDC185, HNRNPR, FOSL2, SAG, SLC12A1, OR6K2, CENPE, METTL27, NDUFAF8,
PRRT4, SEMA4B, KRTCAP3, EZH2, PDSS2, BPIFB4, KIAA0040, B3GAT1, DCX, OC90, TNFRSF8, TREM1, TLR2, BRINP2, LARP7, ZNF471, CEACAM19, TRIP6, PEMT, KRT36, CR2, LRP5, CCL5, EGLN3, SLC2A8,
NPHS1, SMIM20, ACYP1, DUSP23, UMOD, FTMT, KLHL31, PRR15L, PIERCE2, MARS2, USP12, MS4A13, AURKC, CHRNA10, GPR3, SULT6B1, CEP57L1, TIPE1, CCN3, INHBA, MAP4K1, CIAO2A, PSAPL1, BEND7, KDM4C,
CHSY1, ARF5, MYO3A, DNTT, TBC1D21, BCDIN3D, MCTP1, ZWILCH, CCNYL1, MCL1, TMEM40, KLF11, MYH3, C17orf67, CENPO, OR2T6, SYNGAP1, PNPLA1, BHMT2, LTBP1, CDH10, PLAC8L1, HIVEP3, PNPLA5, INTS10,
GAL3ST2, MRPL41, ZBTB41, OR56A3, CDK18, DPY19L1, NDNF, GARIN5B, NOXA1, RIMS4, KCNU1, CIB1, PCDHA9, GNG4, GLIPR2, MRPL38, GALNT7, GLOD5, DUSP2, SOX9, HEXD, SPNS3, DDX3X, TIGD5, LAMA3,
OVCH2, CACNA1D, TOMM40, NEIL1, STRA13, BPIFB6, USP42, UGT2B17, RASA2, RNF212, ERICH1, C1QTNF7, RNF169, TFPI2, SPRED3, TMEM231, GLYCTK, KCNB2, GK, TAAR6, DHRS9, TDRD5, NTRK2, SMYD1, HES1,
FAM120C, ACSS3, MFSD2B, ATP23, MGAT4C, DUOX1, PBX3, GDF2, MED13L, NEUROG2, MYCBP, GBP3, CERS3, CFAP90, CCDC154, BCL11A, ZIC3, CIMIP5, FCAMR, PPIL4, KNG1, ARRDC5, SCHIP1, PPFIBP1, BMP2K,
SLC9A9, DMAC1, CACFD1, NEIL2, SNX10, NDST3, PRDM4, C1orf146, SLAIN2, CRABP1, SNW1, AKAP7, CD300LD, VAMP5, CETN1, SNTG2, SLC51B, KIF26A, LRRTM4, C20orf173, ANKRD1, CHCHD5, CFAP77, PUM1, CEP295,
SENP1, SOX4, PM20D2, FOXA3, NIPAL2, AMPD1, EPPIN, ITGA1, FANCB, MDH1B, RFC2, LARGE2, INS, CFAP299, GJB4, PTGER2, GHDC, S100A8, OTOP1, SPMIP8, UBE2W, PLPP5, MTFP1, SLC35F2, PTP4A1,
GEMIN6, POLR1H, GSTM1, BBS1, TXNDC17, TCEANC, PRSS12, CCDC27, SIGLEC1, ENDOU, FAM174C, LRATD1, TNFSF15, TRIP13, GXYLT2, NEUROG3, RNF183, TBPL1, SMIM8, ACP7, KRT82, SEPHS1, TMEM69, ARHGEF16, MAS1,
ACADM, RINT1, TFAP2E, PLPPR5, SERPINB7, CD40LG, SLC9B1, TKTL1, LRIT1, MMP7, CDH1, SCGB3A2, IGSF1, DRD3, POLD3, PRPSAP1, BUB1B, PTPN21, LGR6, KLK9, MAGEB18, SLFNL1, TNFSF4, VWDE, RTN4,
RBPMS, RNASEL, CSGALNACT1, BRK1, NMB, BACH2, AFG2A, C3orf18, CCK, BOLA1, LIG4, ABCG8, IKZF4, INCA1, DNAL1, LCN8, ASB10, ARL14, ADGRB1, YES1, ADAM21, DMRTA1, SMARCAD1, CMTM2, NAV1,
KIF2A, CRB1, AP4E1, ELP4, OR1L8, LGSN, SEMA3A, VIP, CRY1, STXBP3, ACR, IPO13, ZNF778, OIP5, C6orf163, RAC2, OR10V1, PIK3C2A, GDPD4, PCDHA3, KIF2B, HARS2, DLGAP2, GEN1, ENTPD8,
USF3, CDK13, SCYL3, TBC1D30, MALL, SLC16A12, GAREM1, TUBD1, TSTD2, TPR, CYP3A7, ZNF780B, TATDN3, FRMD6, PTBP2, ABCB4, KANK3, ZNF43, PEX26, BOLL, OR4K5, BTG2, CD3D, CALCRL, TOP2B,
CD300LF, TFF3, ANKEF1, TBC1D23, PTP4A3, CYP2C9, ZBTB34, ARHGAP45, NCCRP1, SLC43A3, OOSP2, KLRB1, PRSS45P, BTRC, KCNH6, GKN1, TMEM217, ASB12, OTOS, SLC26A5, QRICH2, GADL1, PDE6H, PCDHA5, SLC25A38,
DMRT1, LOC152586, FBLN2, ELF3, LYPLAL1, MMP1, GNRH1, GRAMD2A, PPEF2, NHLRC3, YBX1, RASA1, SHROOM4, LY6G5C, RNF7, UPF3B, PDE6B, SLC12A4, CACNG8, ADAD2, RB1CC1, DEDD, DTYMK, TEX44, CPSF4L,
TADA3, TSPAN7, OTOA, RBM45, KRT1, IL5, SPAG11B, HFM1, OXGR1, SETDB2, ZSCAN12, KLHL32, DGKZ, GNA14, SH3TC1, AADACL4, C11orf96, SNAI3, SFRP4, FBXO48, KCNK6, DPPA2, PSMA8, HDDC2, TP53I13,
TENM4, CRMP1, PCDHA10, PRSS16, ENDOG, SLCO4C1, TRPA1, PAX1, ISM1, HEATR5B, DUSP22, CHD9, RIPK2, CBL, TMEM107, LOC102723899, NUP188, GCNT1, ZNF496, ATP12A, NME6, ARHGEF28, GDF15, CAPG, BRAP,
TRPM1, MARVELD2, NLRP3, RRAGA, CCDC80, GRIA2, SLC35D2, UPP2, ITGB6, RAD17, SYCE3, COG3, FLJ22184, PTPN2, IRAG2, SMYD4, ZDHHC11, NMT1, GKN2, KCTD13, TRMT1L, ADAM18, PHF21A, AFF1, HERC4,
PCDHB5, ZNF14, OR4K1, POLR1F, MEIOB, STX2, GSDMA, GOLGA7B, TRMT13, SYT17, KCNV1, DLL1, DCLK1, FRY, UBR3, CDHR1, TUT4, NEUROD4, ZEB2, MBOAT1, ZFP2, SORCS2, CRLS1, LRP2, TLR1,
XCR1, CTNND2, FAM163B, TMEM54, GIPC2, POLR2F, TDRD6, EMP1, OCEL1, CCDC88A, DKK1, PLAU, SIRT4, NEDD1, CD2BP2, MRGPRX1, RAB32, CEP89, PPM1E, SHLD2, PPARA, MAP3K10, HMCN1, QRFPR, MAP6D1,
KBTBD12, TERB2, RIPK1, ACP3, SLC60A1, TAS2R13, PNP, EDN2, SLC15A1, CDH17, RAB19, TSPEAR, PRPS1L1, LUC7L3, MYO1G, KCNIP3, IL40, DNM1, SERPINB2, GPRIN1, CDON, ANKRD17, CCR10, DEUP1, ZNF668,
ETF1, DUOXA2, TSPAN31, VGLL2, SI, CSN3, CAMK1, MAGEB1, PCDHGA11, TNFRSF18, NSUN4, SLC13A2, TM7SF2, EOMES, VRK1, KCNA7, OR4K2, FITM1, JPT1, CRPPA, CCDC175, KEL, LCN2, OR10Q1, ABCC12,
CHAC1, PIN1, SLC35F5, INHBC, TBC1D14, AURKB, CCNA1, CYB561D1, BRME1, LDLRAD4, GPR65, PIK3AP1, GPR132, NUDT7, SV2B, ANKRD60, NFKBID, RBM11, LDHC, PPP1R21, HUS1B, KANK1, SLC30A1, USP51, CPA4,
COLEC10, TNKS2, DCLK2, FER1L5, PCDHB1, B3GNT8, HILPDA, OTUB2, IQCE, TRIM44, TGFBR2, ALDH9A1, NUP155, VWA2, SIAH1, IL5RA, MXD1, SLC2A10, DCLRE1C, PMS2, CD177, GZMH, LEP, SELP, SCGB3A1,
SSPN, GBP5, TAS1R2, CAMSAP2, CLEC7A, CRTAC1, THEMIS, FCHO1, COQ8A, SERPINI1, TTPAL, TSSK2, BTAF1, CHIT1, NEB, STX11, SSMEM1, OSBPL11, BCL2A1, MSRB3, GALNTL6, FBXO34, PLEKHA2, ZNF583, DSCAML1,
KIF11, ZNF426, ADAM2, ZKSCAN5, SNCA, SLF2, IQCK, ATP2B4, PCNA, MN1, BCORL1, OCIAD2, PLA2G1B, CYP2C18, PRSS21, TMEM236, AQP7, CATSPERD, SYNPR, KCNK9, LCP2, NGF, DUSP6, WNT5B, PTX4,
PGK2, GLMN, DCSTAMP, WDR38, UGT2A1, ASCC3, TBC1D32, FGD1, ART1, CCDC73, C8G, NEMP2, ATP6V1G3, TAFA4, MATN2, PARP9, TNNC1, SUCLG2, C1QTNF3, NUBPL, TMOD4, LYZL4, NLRP6, SIPA1L1, SCAP,
TAF6L, C1orf185, KERA, CAP1, TCP11L2, CD22, KRT7, TMEM215, TBX22, CPB2, ABR, EFCAB6, PLCH1, MCM7, CDIN1, KIF16B, TNIK, CFL1, NAT8B, REG1A, FGFR4, NTN3, USP13, IGSF21, FAM171A1,
KRT5, FGF7, CTSE, FSCN3, PTGES, CHST1, BAK1, C5orf34, LY96, RAD51C, C16orf96, FAT3, FAM234B, UBQLN4, ORC4, TNFRSF10A, PDE4DIP, CHRNA2, FMO2, CCDC9B, C8A, SLC38A11, GGPS1, PTPN1, PALM3,
VWC2L, CDCA8, DYNLT2B, LMCD1, OR1I1, WNT7A, LOC100505767, CD36, DCP1B, TUBAL3, HEPACAM2, CARNMT1, PPP1R3B, HOMER2, TFEC, AQR, CCND2, RHOH, AMN1, HACE1, RAP2A, NAB1, TNFSF8, KYAT1, SRR,
IRF2BPL, GINS3, ZBTB33, IL11RA, IDO2, CACNA1E, RAB11FIP2, CHST14, ARL15, ITIH1, PEBP4, GATB, CNTROB, CD164L2, HAT1, GRB2, GNAI1, CXXC1, CXADR, TENT5D, WDR47, STK40, PLEKHM3, MFGE8, MYORG,
GDPD5, SIRPA, INSC, MAB21L4, ALKBH4, RPS6KA4, MFAP5, GRAMD1B, PRPF38A, EMID1, BLVRB, PTPRJ, SLC6A14, IMP4, RANBP17, HCN3, NID1, AGBL2, SP8, RBM44, AMN, PACS1, LOC730159, CPNE8, DDN,
SH3BP2, APH1B

Low expression (475):
ATP4A, CAVIN1, SPATA4, PPARG, RETSAT, MAFG, STAT1, LAMB2, KCNMB1, EFEMP2, GPR87, CREBRF, MYL2, SLC2A5, M6PR, PNPLA2, BMP15, KXD1, DYNLT5, PLAAT3, TAF13, ALDH1A1, ENTPD3, CCDC68, OASL,
CSTB, CLIC6, COMMD8, SCARF1, TEAD1, BLMH, LIPT2, ADAMTSL2, ERCC5, PGPEP1L, ENPP6, MSN, ITK, NOP53, NKG7, TMBIM4, SLC4A2, RBMS3, LTBP3, DIP2C, UBE2L6, TRIM28, MEGF11, CLCN5, PPARD,
RNF115, HPN, ELOVL1, SMG6, CCND3, AMPD2, PRICKLE3, OTX2, CUBN, LAMTOR2, SPTA1, MRPL47, DCN, TRMT112, IL33, GABPB2, TIMM17B, NIM1K, KAT2B, POU2F1, APCS, MRAP2, ECHS1, ZNF521, PYGM,
HSCB, NXN, ADPGK, MDK, SFXN4, NFKBIE, SAMD4A, SNX12, NKRF, ECI2, TNFSF14, C19orf81, MAB21L1, FOXL1, LRRCC1, HIGD1B, ORC3, PDIA4, RABEP2, TMEM43, BPIFC, POLD1, IFNG, AP5S1, TMEM208,
GRAP, GPR75, RXYLT1, C19orf44, MRPL22, TRAF7, ERAL1, PDK3, DSG3, ZNF35, CRYBB1, SMIM1, WASHC4, EPCIP, TMEM39A, SERPINI2, ATMIN, CDC25A, EBF1, SPATC1, EVA1B, LAT, UBE2D2, TSC22D4, MFSD1,
NDST2, G6PC3, PHAF1, NLRC3, RHOJ, ETNK2, UNC45B, HJV, BDKRB2, RASAL3, RBPMS2, DRAM2, SPR, CBR3, HCRTR1, TMC7, RHOD, ENKD1, PROX2, TAGLN2, BLOC1S1, UNCX, ELMOD3, FOXO4, SHARPIN,
ALKBH2, CGNL1, MAD2L1BP, PRODH2, GLB1, TAB1, CREBL2, ANKRD55, CYP4F22, IRAK3, TNNI1, IRX2, FCER2, HNF1B, SYAP1, RIDA, PPIP5K2, AIFM2, CCR5, AGPAT2, GALM, COLGALT1, AGMAT, ETFA, UCP3,
NEXN, USPL1, IMPG1, ZZEF1, HDHD3, ARHGEF40, IRX1, LETMD1, ADPRHL1, DENND4B, MTRR, BRD7, GNB1L, SEPTIN14, CD209, HSPB8, WWTR1, NR1I3, DENND2C, S1PR3, NFKB1, CA5B, GSS, SAMHD1, NME4,
TSLIG1, SGK2, PRSS42P, DHRS13, SNCG, BMP4, MITD1, WFDC9, DRAM1, MYOF, GAB1, MRPL10, OLIG3, LYZL6, ST8SIA4, BOC, CTNNA1, GSDMD, NSMAF, DNAJC3, HNF4A, PAM16, PPOX, YIF1B, CIAO1,
PCDHB16, RORA, HES3, EML3, IFNGR1, H2AZ2, ZFX, SMO, OLFML2B, GM2A, WASHC3, PYCR3, NRM, IL1R1, ZNRF4, VPS18, ALX1, CCR2, NR1D1, FAM149A, F8, ALDH18A1, FAM76B, ETS1, SMAD5,
TSPO2, FAN1, PGF, SLC29A1, SPINK5, CCDC15, GABRA6, A1BG, ADAD1, ZDHHC20, CNTRL, ATG10, ZC3H12C, HOXA9, MIF, DPEP3, MBNL1, TMED1, CCL19, FAM217A, KLHL36, TTLL9, NPBWR1, AS3MT, ABRACL,
RCAN3, ANKIB1, HOXC4, EPHB4, POLR2K, CA5A, SNX31, HES7, TNS1, FLNB, VSIG8, DUS2, PCNX3, COL14A1, NHLH2, GRK1, ME1, PSTK, MPP4, ACY1, BTD, FOLR1, GSTM4, OR51D1, IL20RA,
NLRC4, TAT, PARN, LY6D, ZNF142, CPT1A, FBN2, TYW2, DNASE1L1, MARCHF2, MRM1, EIF1B, GPATCH2, STARD10, CFAP276, CCT8, YIF1A, SDK1, AGTR2, NAT8, SLC1A6, ZC3H14, FSHB, ANKS6, POU2AF1,
CCDC70, ATP6V1G1, PNPLA7, HK2, HAX1, ACTL9, SUPT3H, LFNG, ESPNL, RHBDD1, TRIM29, BTLA, DNAJC1, USP10, GUCA2A, VSIG10L, PDLIM2, CREB3L1, CDX2, PLIN5, VKORC1L1, SINHCAF, ELOVL2, LRPPRC, IL6ST,
GPX1, SLC26A2, DBP, C2CD2, CFB, MAP3K8, COL15A1, MMP8, EPHA1, IFT46, SLC35G2, ATG2A, OR4D5, TMPRSS11E, DGKQ, EFNA5, MRPS35, CREB5, NAT9, CCL28, BTC, MYO1C, POLM, HTR4, PTPRCAP,
CHST3, GPR108, STOML3, LOX, RUNX3, ZSWIM7, COL1A1, GJD3, SPINT4, NOTCH4, TMEM177, SERPINB12, ETFRF1, MORC3, CDYL, TLX1, MOB2, COG5, REC8, HMX3, HIGD1C, ADGRG3, GRSF1, PGD, ANKRD27,
ADCY3, FAM89B, SUN5, OFD1, LGALS4, DNAH9, SZT2, PIGP, DGKK, SCN9A, SPAG4, SYT8, FOXB1, AMIGO3, GBP4, IL12RB1, SLC35H1, GALE, PIWIL4, ABHD15, ASPG, CYSLTR1, IL33R, PRPS2, GOSR1,
NUP37, HMX1, PTGR2, PHKG1, CPED1, MMGT1, ZIK1, EDN1, ARMC12, SLC5A9, VARS2, TNS2, LDLR, CBFB, MRPS10, WRAP73, CPTP, NCR1, SUOX, NT5C1B, TTC21A, PAXBP1, EPHA8, B3GALT5, HSPB7,
QNG1, ST6GALNAC1, RABL2A, WRN, TEKT1, TRABD, KLHL24, FBXW8, SLC6A18, ADCY7, RAP2C, STARD9, BBOF1, TCIM, TAF1A, SPEM1, CCL24, COPRS, COX18, CC2D1B, ANKRD61, EI24, SDR39U1, STIL, MCM3

Gene list: superficial stratum of AOD
